Disease: peroxisomal acyl-CoA oxidase deficiency
Species: Homo sapiens
Database: Rat Genome Database disease ontology annotations
Description: A peroxisomal disease that is characterized by hypotonia and seizures in the neonatal period and neurological regression in early infancy that has material basis in homozygous mutation in the ACOX1 gene on chromosome 17q25.1.
Identifier: DOID:0050797
Synonyms: ACYL-COA OXIDASE DEFICIENCY; peroxisomal acyl-coenzyme A oxidase; pseudoneonatal adrenoleukodystrophy; straight-chain ACYL-COA oxidase deficiency
Parent terms: is a autosomal recessive disease; is a adrenoleukodystrophy; is a lipid metabolism disorder; is a peroxisomal disease
Evidence codes: EXP inferred from experiment; IAGP association of genotype and phenotype; ISS sequence or structural similarity

Genes annotated directly (1):
- ACOX1 (acyl-CoA oxidase 1): EXP from CTD; IAGP from ClinVar; IAGP from OMIM; 7 more
